Organism: Homo sapiens
Source: PathWhiz, Enrichment Map gene sets

Genes (7):
- CYP2D6 (cytochrome P450 family 2 subfamily D member 6 (gene/pseudogene))
- CYP3A7 (cytochrome P450 family 3 subfamily A member 7)
- SLC6A4 (solute carrier family 6 member 4)
- CYP2C19 (cytochrome P450 family 2 subfamily C member 19)
- AOX1 (aldehyde oxidase 1)
- MAOB (monoamine oxidase B)
- MAOA (monoamine oxidase A)

Pathway: Citalopram Metabolism Pathway
Identifier: PW000603
